# Leukoencephalopathy, Progressive Multifocal

Organism: Homo sapiens
Source: Harmonizome dataset CTD Gene-Disease Associations
Set type: disease
Association: gene-disease associations by manual literature curation
Measurement: association by literature curation

Genes (15):
BCL2, CASP3, BAX, TP53, KLF4, RGS2, MAGED1, MR1, MAPT, KIF3A, TAX1BP3, MAPK3, MAPK1, BSCL2, IL18

Link: http://ctdbase.org/detail.go?type=disease&acc=MESH:D007968
